response to ionizing radiation
Macaca mulatta, Gene Ontology annotations

Any process that results in a change in state or activity of a cell or an organism (in terms of movement, secretion, enzyme production, gene expression, etc.) as a result of a ionizing radiation stimulus. Ionizing radiation is radiation with sufficient energy to remove electrons from atoms and may arise from spontaneous decay of unstable isotopes, resulting in alpha and beta particles and gamma rays. Ionizing radiation also includes X-rays.

Identifier: GO:0010212
Synonyms: response to ionising radiation; response to ionizing radiation stimulus
Parent terms: is a response to radiation
Child terms with annotated genes: response to X-ray (8); response to gamma radiation (19); cellular response to ionizing radiation (48)
Aspect: biological process
Evidence codes: IBA biological aspect of ancestor; IEA electronic annotation

Genes annotated directly (3):
- MTA1 (metastasis associated 1): involved in, IBA; IEA
- NABP2 (nucleic acid binding protein 2): involved in, IBA; IEA
- NABP1 (nucleic acid binding protein 1): involved in, IEA; IBA

Genes annotated directly: involved in, IEA (30):
NHEJ1, TOPBP1, TICRR, STK11, BRAT1, PAXIP1, RNF8, BRCC3, CLK2, XRCC6, RNF168, INIP, MRNIP, A0A1D5QVW9, EYA1, ABRAXAS1, BABAM2, COP1, BRCA1, AEN, LIG4, KAT5, TP53, RFWD3, UIMC1,
ATM, SMPD1, INTS3, EYA3, BABAM1

Further genes annotated to more specific terms (46):
- MEN1 (menin 1)
- MAPK14 (mitogen-activated protein kinase 14)
- TNF (tumor necrosis factor)
- SPIDR (scaffold protein involved in DNA repair)
- LOC716070
- CLOCK (clock circadian regulator)
- INO80 (INO80 complex ATPase subunit)
- RHNO1 (RAD9-HUS1-RAD1 interacting nuclear orphan 1)
- RAD51 (RAD51 recombinase)
- INTS7 (integrator complex subunit 7)
- RAD9A (RAD9 checkpoint clamp component A)
- ATR (ATR serine/threonine kinase)
- RAD1 (RAD1 checkpoint DNA exonuclease)
- NIPBL (NIPBL cohesin loading factor)
- GRB2 (growth factor receptor bound protein 2)
- PRKAA1 (protein kinase AMP-activated catalytic subunit alpha 1)
- SFRP1 (secreted frizzled related protein 1)
- YAP1 (Yes1 associated transcriptional regulator)
- TANK (TRAF family member associated NFKB activator)
- HSF1 (heat shock transcription factor 1)
- TSPYL5 (TSPY like 5)
- NET1 (neuroepithelial cell transforming 1)
- TMEM109 (transmembrane protein 109)
- XRCC5 (X-ray repair cross complementing 5)
- GADD45A (growth arrest and DNA damage inducible alpha)
- RAD9B (RAD9 checkpoint clamp component B)
- SIRT1 (sirtuin 1)
- BLM (BLM RecQ like helicase)
- WRN (WRN RecQ like helicase)
- NUCKS1 (nuclear casein kinase and cyclin dependent kinase substrate 1)
- MAP3K20 (mitogen-activated protein kinase kinase kinase 20)
- EGR1 (early growth response 1)
- BARD1 (BRCA1 associated RING domain 1)
- IFI16 (interferon gamma inducible protein 16)
- FIGNL1 (fidgetin like 1)
- CNOT12 (CCR4-NOT transcription complex subunit 12)
- DCUN1D3 (defective in cullin neddylation 1 domain containing 3)
- RPL26 (ribosomal protein L26)
- ECT2 (epithelial cell transforming 2)
- XRCC4 (X-ray repair cross complementing 4)
- BRCA2 (BRCA2 DNA repair associated)
- RAD51AP1 (RAD51 associated protein 1)
- CDKN1A (cyclin dependent kinase inhibitor 1A)
- MDM2 (MDM2 proto-oncogene)
- SFRP2 (secreted frizzled related protein 2)
- HRAS (HRas proto-oncogene, GTPase)
